Organism: Homo sapiens
Source: Harmonizome dataset CORUM Protein Complexes
Set type: protein complex
Association: protein-protein complex associations from curated complexes
Measurement: association by literature curation

Genes (14):
- SIN3A (SIN3 transcription regulator family member A)
- SMARCD2 (SWI/SNF related BAF chromatin remodeling complex subunit D2)
- SMARCC1 (SWI/SNF related BAF chromatin remodeling complex subunit C1)
- SMARCD1 (SWI/SNF related BAF chromatin remodeling complex subunit D1)
- SMARCD3 (SWI/SNF related BAF chromatin remodeling complex subunit D3)
- SMARCE1 (SWI/SNF related BAF chromatin remodeling complex subunit E1)
- ARID1A (AT-rich interaction domain 1A)
- SMARCC2 (SWI/SNF related BAF chromatin remodeling complex subunit C2)
- HDAC2 (histone deacetylase 2)
- RBBP4 (RB binding protein 4, chromatin remodeling factor)
- SMARCA4 (SWI/SNF related BAF chromatin remodeling complex subunit ATPase 4)
- SMARCB1 (SWI/SNF related BAF chromatin remodeling complex subunit B1)
- PRMT5 (protein arginine methyltransferase 5)
- ACTL6A (actin like 6A)

Gene set: BRG1-SIN3A complex
Link: http://mips.helmholtz-muenchen.de/genre/proj/corum/complexdetails.html?id=713
